Organism: Homo sapiens
Source: DIANA-TarBase v9

Targets supported by PAR-CLIP (108):
SLC41A1, ZBTB1, CFL2, NSD1, ZBTB38, BICD2, BBX, TMEM259, SCD, RBM12B, DEPDC4, CTDSPL2, CDK19, GLCCI1, DCAF1, TIPARP, BCL2L2, KDM6B, FUBP1, MAP4K1, RAP1GDS1, MAP3K14, ARMC1, LSM14A, MAP3K1,
TNK2, AGO2, NUFIP2, GARS1, CXCL10, PDIK1L, AP3M1, TBC1D7, ETHE1, ZNF263, BRD2, PIWIL1, MED24, HNRNPF, YTHDF3, SNRPD1, NCSTN, LBR, ITPRID2, SPOPL, KLF6, SNX11, BTG2, MTREX, FZD3,
DMBT1, ZCCHC14, SZT2, RAD51B, ZNF24, NR1D2, NDUFS1, NCOA3, TADA2A, HIPK1, TET1, DCP2, CCM2, BUB3, ARIH1, HLA-F, RC3H2, BRD4, CDK4, LOC112694756, DNAJA1, LAPTM5, ALKBH5, RAB11FIP5, USP32,
POLR2G, WDR54, WDR36, THOC2, SBNO1, MYD88, MGAT4A, TBL1XR1, ZC3H12C, NSD2, ZNRD2, MYLIP, RPLP0, ZFAND5, SLC39A8, FAM53B, CNOT6, KIF1A, RAP2B, LACC1, COPS3, IRF4, GMFB, IFIT1, GNB4,
IRF3, TET3, COQ8A, MLEC, RAB9A, ZBTB41, PPP4R1, CNTNAP1

Targets supported by qCLASH (1):
PANK3

microRNA: hsa-miR-155-3p
